regulation of flagellated sperm motility
Canis lupus familiaris, Gene Ontology annotations

Any process that modulates the frequency, rate or extent of flagellated sperm motility.

Identifier: GO:1901317
Parent terms: is a regulation of cilium movement involved in cell motility; is a regulation of reproductive process
Regulates: regulates flagellated sperm motility
Child terms with annotated genes: negative regulation of flagellated sperm motility (1); positive regulation of flagellated sperm motility (8)
Aspect: biological process
Evidence codes: IBA biological aspect of ancestor; IEA electronic annotation

Genes annotated directly (1):
- TEX101 (testis expressed 101): involved in, IBA; IEA

Genes annotated directly: involved in, IEA (4):
A0A8I3RSS6 CFAP206 KIF9 TPPP2

Further genes annotated to more specific terms (9):
CFAP69, TAC4, IQCF1, TACR2, TACR3, CCR6, PRDM14, LOC119865675, TACR1
